Red blood cell (erythrocyte), Heart
Mus musculus, CellMarker 2.0

Cell Ontology: CL:0000232
Papers: Single-cell transcriptomics defines heterogeneity of epicardial cells and fibroblasts within the infarcted murine heart. eLife 2021 (PMID 34152268)
Tissue: Heart
Condition: normal

Marker genes (4):
- Alas2 (aminolevulinic acid synthase 2, erythroid): experiment (PMID 34152268)
- Gypa (glycophorin A): experiment (PMID 34152268)
- Hba-a1 (hemoglobin alpha, adult chain 1): experiment (PMID 34152268)
- Hbb-bt (hemoglobin, beta adult t chain): experiment (PMID 34152268)
